Organism: Homo sapiens
Source: Probes & Drugs

Targets (7):
- KDM4E (lysine demethylase 4E): biochemical pActivity 4.5
- ALDH1A1 (aldehyde dehydrogenase 1 family member A1): biochemical pActivity 4.5
- NPC1 (NPC intracellular cholesterol transporter 1): biochemical pActivity 5.4
- HPGD (15-hydroxyprostaglandin dehydrogenase): biochemical pActivity 4.5
- RAB9A (RAB9A, member RAS oncogene family): biochemical pActivity 5.5
- SMN1 (survival of motor neuron 1, telomeric): biochemical pActivity 4.7
- GAA (alpha glucosidase): biochemical pActivity 4.45

Compound: WAY-134464
